Organism: Homo sapiens
Source: Rat Genome Database disease ontology annotations
Evidence codes: IAGP association of genotype and phenotype

Genes annotated directly (1):
- CCDC8 (coiled-coil domain containing 8 subunit of 3M complex): IAGP from ClinVar; IAGP from OMIM; IAGP from ClinVar PMID:21737058; 2 more

Disease: Three M Syndrome 3
Identifier: DOID:9002003
Synonyms: 3M3; 3M Syndrome 3
Parent terms: is a 3-M syndrome
